pICln-Sm protein complex
Sus scrofa, Gene Ontology annotations

A protein complex that contains pICln (CLNS1A) and several Sm proteins, including SmD1, SmD2, SmE, SmF, and SmG.

Identifier: GO:0034715
Synonyms: 6S pICln complex
Parent terms: is a Sm-like protein family complex; part of cytoplasm
Aspect: cellular component
Evidence codes: IBA biological aspect of ancestor; IEA electronic annotation; ISS sequence or structural similarity

Genes annotated directly (6):
- SNRPF (small nuclear ribonucleoprotein polypeptide F): part of, IBA; IEA
- A0A287AZB7: part of, IBA
- SNRPD2 (small nuclear ribonucleoprotein D2 polypeptide): part of, ISS
- SNRPE (small nuclear ribonucleoprotein polypeptide E): part of, IBA; IEA; ISS
- CLNS1A (chloride nucleotide-sensitive channel 1A): part of, IEA; IBA
- SNRPD1 (small nuclear ribonucleoprotein D1 polypeptide): part of, IBA; IEA
